# negative regulation of diacylglycerol biosynthetic process

Organism: Saccharomyces cerevisiae S288C
Source: Gene Ontology annotations
Aspect: biological process
Evidence codes: IDA direct assay

Any process that stops, prevents or reduces the frequency, rate or extent of diacylglycerol biosynthetic process.

Genes annotated directly (1):
- HSL1 (protein kinase HSL1): involved in, IDA PMID:39009344

Identifier: GO:1900481
Synonyms: down regulation of diacylglycerol anabolism; down regulation of diacylglycerol biosynthesis; down regulation of diacylglycerol biosynthetic process; down regulation of diacylglycerol formation; down regulation of diacylglycerol synthesis; down-regulation of diacylglycerol anabolism
Parent terms: is a negative regulation of lipid biosynthetic process; is a regulation of diacylglycerol biosynthetic process
Regulates: negatively regulates diacylglycerol biosynthetic process
